NCBP3 (Homo sapiens): relations recorded in curated interaction databases

NCBP3 interacts with AATF (BioGRID) [PMID 31363146]; ACIN1 (IntAct) [PMID 26382858, 32960270]; ACTG1 (IntAct) [PMID 32960270]; ADAR (IntAct) [PMID 32960270]; ADARB1 (IntAct) [PMID 26382858]; AIMP2 (IntAct) [PMID 26382858]; AKAP17A (BioGRID) [PMID 34079125]; ALKBH5 (BioGRID) [PMID 34079125]; ALYREF (IntAct/BioGRID) [PMID 26496610, 30833792, 32960270, 33961781, 34079125]; ANO4 (IntAct) [PMID 26382858]; ANXA2 (IntAct) [PMID 32960270]; API5 (IntAct/BioGRID) [PMID 32960270, 34079125]; APIP (IntAct) [PMID 26382858]; APOBEC3D (BioGRID) [PMID 33961781]; APP (BioGRID) [PMID 21832049]; AQR (IntAct) [PMID 32960270]; ARGLU1 (IntAct/BioGRID) [PMID 32960270, 33961781]; ARL6IP4 (IntAct/BioGRID) [PMID 26186194, 28514442]; ATXN2L (IntAct) [PMID 32960270]; BCAR1 (BioGRID) [PMID 33001583]; BCLAF1 (IntAct) [PMID 32960270]; BMI1 (BioGRID) [PMID 24457600]; BST2 (IntAct) [PMID 26382858]; BTF3L4 (IntAct) [PMID 26382858]; BUB3 (IntAct) [PMID 32960270].
NCBP3 interacts with C19orf47 (IntAct/BioGRID) [PMID 26496610, 34079125]; CAPRIN1 (IntAct) [PMID 32960270]; CBX1 (IntAct) [PMID 26382858]; CCAR1 (IntAct) [PMID 32960270]; CCDC9 (IntAct/BioGRID) [PMID 32960270, 33961781]; CCNB2 (BioGRID) [PMID 33961781]; CCT4 (IntAct) [PMID 32960270]; CDC5L (IntAct) [PMID 32960270]; CDK11B (IntAct) [PMID 32960270]; CDYL2 (IntAct) [PMID 26382858]; CENPA (BioGRID) [PMID 34079125]; CENPE (IntAct) [PMID 26382858]; CEP164 (IntAct/BioGRID) [PMID 26638075]; CEP19 (BioGRID) [PMID 33961781]; CHD3 (BioGRID) [PMID 28977666]; CHD4 (BioGRID) [PMID 28977666]; CHERP (IntAct) [PMID 32960270]; CHTOP (IntAct/BioGRID) [PMID 32960270, 33961781, 34079125]; CIRBP (IntAct) [PMID 26382858]; CKAP2 (IntAct/BioGRID) [PMID 26496610]; CKAP4 (IntAct) [PMID 32960270]; CLK2 (IntAct/BioGRID) [PMID 28514442]; COIL (BioGRID) [PMID 34079125]; CPSF1 (IntAct) [PMID 32960270]; CPSF3 (IntAct) [PMID 32960270].
NCBP3 interacts with CPSF6 (IntAct/BioGRID) [PMID 26382858, 32960270, 35271311]; CRNKL1 (IntAct) [PMID 32960270]; CSF1 (IntAct) [PMID 26382858]; CSNK2A1 (IntAct) [PMID 26382858]; CSNK2A2 (IntAct) [PMID 26382858]; CT45A2 (IntAct) [PMID 26382858]; CUL3 (IntAct/BioGRID) [PMID 21145461]; CUL4B (BioGRID) [PMID 31448526]; DAPK1 (IntAct/BioGRID) [PMID 29513927]; DAXX (IntAct) [PMID 26382858]; DDA1 (BioGRID) [PMID 37689310]; DDX1 (IntAct) [PMID 32960270]; DDX17 (IntAct) [PMID 32960270]; DDX20 (IntAct) [PMID 26382858]; DDX21 (IntAct) [PMID 32960270]; DDX23 (IntAct) [PMID 32960270]; DDX39A (IntAct/BioGRID) [PMID 26382858, 26496610, 34079125]; DDX39B (IntAct/BioGRID) [PMID 26382858, 26496610, 32960270, 34079125, 35271311]; DDX3X (IntAct) [PMID 32960270]; DDX41 (IntAct) [PMID 32960270]; DDX54 (IntAct) [PMID 26382858]; DHX16 (IntAct) [PMID 32960270]; DHX29 (IntAct) [PMID 32960270]; DHX30 (IntAct) [PMID 32960270]; DHX40 (BioGRID) [PMID 34079125].
NCBP3 interacts with DHX8 (IntAct) [PMID 32960270]; DNAJB1 (BioGRID) [PMID 33957083]; DNAJC17 (BioGRID) [PMID 33957083]; DNAJC9 (BioGRID) [PMID 33957083]; E2F1 (IntAct) [PMID 34591642]; E2F4 (BioGRID) [PMID 35253629]; ECH1 (IntAct) [PMID 26382858]; EFTUD2 (IntAct) [PMID 32960270]; EIF3B (IntAct) [PMID 32960270]; EIF4A3 (IntAct) [PMID 26382858, 32960270]; EIF4E2 (IntAct) [PMID 26382858]; ELAVL1 (IntAct) [PMID 32960270]; ELAVL2 (IntAct/BioGRID) [PMID 28514442]; EP300 (BioGRID) [PMID 33742100]; ERH (IntAct) [PMID 32960270]; ESR2 (BioGRID) [PMID 29509190]; EZH1 (BioGRID) [PMID 33961781]; EZH2 (BioGRID) [PMID 27634302]; FAM120A (IntAct) [PMID 32960270]; FAM168A (IntAct) [PMID 32960270]; FAM83A (IntAct) [PMID 32960270]; FARP2 (IntAct/BioGRID) [PMID 28514442]; FKBP3 (IntAct) [PMID 26382858]; FMR1 (IntAct) [PMID 32960270]; FUS (IntAct) [PMID 26382858].
NCBP3 interacts with FYTTD1 (IntAct/BioGRID) [PMID 26496610]; GDI1 (IntAct) [PMID 26382858]; GDI2 (IntAct) [PMID 26382858]; GEMIN4 (IntAct) [PMID 32960270]; GLDC (BioGRID) [PMID 34244482]; GPC1 (IntAct) [PMID 26382858]; GSPT2 (IntAct/BioGRID) [PMID 28514442, 33961781]; GTF2B (IntAct) [PMID 26382858]; H2AC12 (IntAct) [PMID 32960270]; H2BC10 (BioGRID) [PMID 34079125]; H2BC4 (BioGRID) [PMID 34079125]; H2BC5 (BioGRID) [PMID 34079125]; H2BC6 (BioGRID) [PMID 34079125]; H2BC7 (BioGRID) [PMID 34079125]; H2BC8 (BioGRID) [PMID 34079125]; H3-3A (BioGRID) [PMID 36089195]; H3-3B (BioGRID) [PMID 36089195]; H3C1 (BioGRID) [PMID 34079125, 36089195]; H3C10 (BioGRID) [PMID 34079125, 36089195]; H3C11 (BioGRID) [PMID 34079125, 36089195]; H3C12 (BioGRID) [PMID 34079125, 36089195]; H3C2 (BioGRID) [PMID 34079125, 36089195]; H3C3 (BioGRID) [PMID 34079125, 36089195]; H3C4 (BioGRID) [PMID 34079125, 36089195]; H3C6 (BioGRID) [PMID 34079125, 36089195].
NCBP3 interacts with H3C7 (BioGRID) [PMID 34079125, 36089195]; H3C8 (BioGRID) [PMID 34079125, 36089195]; H4C1 (IntAct/BioGRID) [PMID 32960270, 34079125]; H4C11 (IntAct/BioGRID) [PMID 32960270, 34079125]; H4C12 (IntAct/BioGRID) [PMID 32960270, 34079125]; H4C13 (IntAct/BioGRID) [PMID 32960270, 34079125]; H4C14 (IntAct/BioGRID) [PMID 32960270, 34079125]; H4C15 (IntAct/BioGRID) [PMID 32960270, 34079125]; H4C16 (IntAct/BioGRID) [PMID 32960270, 34079125]; H4C2 (IntAct/BioGRID) [PMID 32960270, 34079125]; H4C3 (IntAct/BioGRID) [PMID 32960270, 34079125]; H4C4 (IntAct/BioGRID) [PMID 32960270, 34079125]; H4C5 (IntAct/BioGRID) [PMID 32960270, 34079125]; H4C6 (IntAct/BioGRID) [PMID 32960270, 34079125]; H4C8 (IntAct/BioGRID) [PMID 32960270, 34079125]; H4C9 (IntAct/BioGRID) [PMID 32960270, 34079125]; HADHA (IntAct) [PMID 32960270]; HADHB (IntAct) [PMID 32960270]; HASPIN (IntAct) [PMID 26382858]; HMGB2 (IntAct/BioGRID) [PMID 29721183]; HNRNPA2B1 (IntAct) [PMID 32960270]; HNRNPA3 (IntAct) [PMID 32960270]; HNRNPAB (IntAct) [PMID 32960270]; HNRNPC (IntAct/BioGRID) [PMID 32960270, 33961781]; HNRNPCL1 (BioGRID) [PMID 33961781].
NCBP3 interacts with HNRNPD (IntAct) [PMID 32960270]; HNRNPF (IntAct) [PMID 32960270]; HNRNPH1 (IntAct) [PMID 32960270]; HNRNPH3 (IntAct/BioGRID) [PMID 22365833]; HNRNPK (IntAct) [PMID 32960270]; HNRNPL (IntAct) [PMID 32960270]; HNRNPM (IntAct) [PMID 32960270]; HNRNPR (IntAct) [PMID 32960270]; HNRNPU (IntAct) [PMID 32960270]; HNRNPUL2 (IntAct) [PMID 32960270]; HP1BP3 (IntAct/BioGRID) [PMID 26496610]; HSP90AB1 (IntAct) [PMID 32960270]; HSPA1A (IntAct/BioGRID) [PMID 32960270, 34079125]; HSPA1B (BioGRID) [PMID 34079125]; HSPA7 (BioGRID) [PMID 34079125]; HSPA8 (IntAct) [PMID 32960270]; IFI16 (BioGRID) [PMID 25693804]; IGF2BP1 (IntAct) [PMID 32960270]; IGF2BP3 (IntAct) [PMID 32960270]; IK (IntAct) [PMID 32960270]; ILF2 (IntAct) [PMID 32960270]; ILF3 (IntAct) [PMID 32960270]; IPO7 (IntAct) [PMID 26382858]; ITGB3BP (IntAct) [PMID 26382858]; JPH3 (BioGRID) [PMID 33961781].
NCBP3 interacts with KHSRP (IntAct) [PMID 32960270]; KIF1C (IntAct) [PMID 32960270]; KPNA3 (IntAct) [PMID 26382858, 32960270]; KPNA4 (IntAct/BioGRID) [PMID 26382858, 32296183, 32960270]; KPNA6 (IntAct) [PMID 26382858]; KPNB1 (IntAct) [PMID 32960270]; KRT18 (IntAct) [PMID 32960270]; KRT6B (IntAct) [PMID 32960270]; KRT6C (IntAct) [PMID 26382858]; KTN1 (IntAct) [PMID 32960270]; LARP1 (IntAct) [PMID 32960270]; LARP4 (IntAct) [PMID 32960270]; LARP4B (IntAct/BioGRID) [PMID 32960270, 33961781]; LENG8 (IntAct/BioGRID) [PMID 26382858, 32296183, 32960270]; LIN28A (IntAct) [PMID 34816099]; LINC02910 (BioGRID) [PMID 33961781]; LMNB1 (IntAct) [PMID 26382858]; LRPPRC (IntAct) [PMID 32960270]; LRRC59 (IntAct) [PMID 32960270]; LRRK2 (IntAct/BioGRID) [PMID 29513927]; LSM14B (BioGRID) [PMID 33961781]; LUC7L2 (IntAct/BioGRID) [PMID 26186194, 28514442, 32960270, 33961781]; MAGOH (IntAct) [PMID 26382858, 32960270]; MAGOHB (IntAct) [PMID 26382858]; MATR3 (IntAct) [PMID 32960270].
NCBP3 interacts with MAZ (IntAct) [PMID 26382858]; MCM10 (IntAct) [PMID 26382858]; MCPH1 (IntAct) [PMID 26382858]; METAP1 (IntAct) [PMID 26382858]; MFAP1 (IntAct) [PMID 32960270]; MICAL3 (BioGRID) [PMID 35831314]; MKI67 (IntAct/BioGRID) [PMID 26949251]; MKRN1 (BioGRID) [PMID 31640799]; MLLT6 (IntAct) [PMID 26382858]; MOV10 (IntAct) [PMID 32960270]; MRPL52 (BioGRID) [PMID 33961781]; MYCN (BioGRID) [PMID 35013218]; MYL12B (IntAct) [PMID 26382858]; MYO1C (IntAct/BioGRID) [PMID 26496610]; NAT10 (IntAct) [PMID 32960270]; NCBP1 (IntAct/BioGRID) [PMID 22365833, 26382858, 31448526, 32960270]; NCBP2 (IntAct/BioGRID) [PMID 26382858, 29395067, 32960270]; NCL (IntAct) [PMID 32960270]; NIFK (IntAct/BioGRID) [PMID 26186194, 28514442, 34079125]; NOL6 (IntAct) [PMID 32960270]; NONO (IntAct) [PMID 32960270]; NUP42 (BioGRID) [PMID 33961781]; NUP43 (BioGRID) [PMID 37689310]; NUPR1 (BioGRID) [PMID 32780723]; NXF1 (IntAct/BioGRID) [PMID 28514442, 29395067].
NCBP3 interacts with OBSL1 (BioGRID) [PMID 24711643]; ODF2 (IntAct) [PMID 35709258]; PABPC1 (IntAct) [PMID 32960270]; PABPC4 (IntAct) [PMID 32960270]; PABPC5 (BioGRID) [PMID 33961781]; PABPN1 (IntAct) [PMID 26382858, 32960270]; PACSIN3 (IntAct) [PMID 26382858]; PAIP1 (BioGRID) [PMID 33961781]; PAIP2B (BioGRID) [PMID 33961781]; PCBP1 (IntAct) [PMID 32960270]; PCBP2 (IntAct) [PMID 32960270]; PCGF1 (IntAct) [PMID 26382858]; PCID2 (IntAct) [PMID 26382858, 32960270]; PDE12 (IntAct) [PMID 26382858]; PDIK1L (BioGRID) [PMID 33961781]; PGAM5 (IntAct) [PMID 32960270]; PHAX (IntAct) [PMID 26382858]; PLEC (IntAct/BioGRID) [PMID 26344197, 32960270]; PNN (IntAct/BioGRID) [PMID 26382858, 28514442, 32960270, 33961781, 34079125]; PNO1 (IntAct/BioGRID) [PMID 26496610]; POLDIP3 (IntAct/BioGRID) [PMID 32960270, 34079125]; POLR1G (BioGRID) [PMID 34079125]; PPIG (IntAct) [PMID 32960270]; PPIL4 (IntAct) [PMID 32960270]; PPWD1 (IntAct) [PMID 32960270].
NCBP3 interacts with PRKD2 (BioGRID) [PMID 30652415]; PRKDC (IntAct) [PMID 32960270]; PRPF19 (IntAct) [PMID 32960270]; PRPF3 (IntAct) [PMID 32960270]; PRPF38A (IntAct) [PMID 32960270]; PRPF4 (IntAct) [PMID 32960270]; PRPF40A (IntAct/BioGRID) [PMID 26186194, 26382858, 28514442, 32960270, 33961781]; PRPF6 (IntAct) [PMID 32960270]; PRPF8 (IntAct) [PMID 32960270]; PRR12 (IntAct) [PMID 26382858]; PRRC2C (IntAct) [PMID 32960270]; PSME1 (IntAct) [PMID 32960270]; PTBP3 (BioGRID) [PMID 33961781]; PUF60 (IntAct) [PMID 32960270]; PYM1 (IntAct) [PMID 26382858]; RAB5C (IntAct) [PMID 26382858]; RAF1 (BioGRID) [PMID 36244648]; RALY (IntAct) [PMID 32960270]; RBM10 (IntAct) [PMID 32960270]; RBM11 (BioGRID) [PMID 34079125]; RBM15 (IntAct) [PMID 32960270]; RBM22 (IntAct) [PMID 32960270]; RBM25 (IntAct) [PMID 26382858, 32960270]; RBM26 (IntAct) [PMID 32960270]; RBM27 (IntAct) [PMID 32960270].
NCBP3 interacts with RBM3 (IntAct) [PMID 26382858]; RBM33 (BioGRID) [PMID 34079125, 35271311]; RBM39 (IntAct/BioGRID) [PMID 28302793, 32960270, 35271311]; RBM8A (IntAct/BioGRID) [PMID 26382858, 32960270, 35271311]; RBMX (IntAct) [PMID 32960270]; RNF2 (BioGRID) [PMID 24457600]; RNPS1 (IntAct/BioGRID) [PMID 32960270, 33961781]; RPL11 (IntAct) [PMID 32960270]; RPL18 (IntAct) [PMID 32960270]; RPL27 (IntAct/BioGRID) [PMID 26496610]; RPL31 (BioGRID) [PMID 34079125]; RPL4 (IntAct) [PMID 32960270]; RPL6 (IntAct/BioGRID) [PMID 26496610, 32960270]; RPL7 (IntAct) [PMID 32960270]; RPS10 (IntAct) [PMID 32960270]; RPS14 (IntAct) [PMID 32960270]; RPS16 (IntAct) [PMID 32960270]; RPS18 (IntAct) [PMID 32960270]; RPS19 (IntAct) [PMID 32960270]; RPS19BP1 (IntAct) [PMID 26382858]; RPS20 (IntAct) [PMID 32960270]; RPS3 (IntAct) [PMID 32960270]; RPS3A (IntAct) [PMID 32960270]; RPS4X (IntAct) [PMID 32960270]; RPSA (IntAct) [PMID 32960270].
NCBP3 interacts with RRM2 (BioGRID) [PMID 33961781]; RRP1B (IntAct) [PMID 32960270]; RSL1D1 (IntAct) [PMID 26382858]; RSRC1 (IntAct/BioGRID) [PMID 26186194, 26382858, 28514442]; RTCB (IntAct/BioGRID) [PMID 32960270, 35271311]; RTF2 (IntAct) [PMID 26382858]; SAFB (IntAct) [PMID 32960270]; SAFB2 (IntAct) [PMID 32960270]; SAMD1 (IntAct) [PMID 26382858]; SAP18 (IntAct) [PMID 26382858, 32960270]; SARNP (IntAct/BioGRID) [PMID 28514442, 32960270, 34079125]; SART1 (IntAct) [PMID 32960270]; SDC2 (IntAct) [PMID 26382858]; SDC4 (IntAct) [PMID 26382858]; SENP3 (BioGRID) [PMID 33961781]; SF3A1 (BioGRID) [PMID 35271311]; SF3A3 (IntAct) [PMID 32960270]; SF3B2 (IntAct) [PMID 32960270]; SF3B3 (IntAct) [PMID 32960270]; SHMT2 (IntAct) [PMID 26382858]; SLC25A5 (IntAct) [PMID 32960270]; SLC27A2 (IntAct) [PMID 32960270]; SLC3A2 (IntAct) [PMID 32960270]; SMG7 (IntAct) [PMID 32960270]; SMNDC1 (IntAct) [PMID 26382858].
NCBP3 interacts with SMU1 (IntAct) [PMID 32960270]; SNIP1 (IntAct/BioGRID) [PMID 22365833, 26186194, 28514442, 33961781]; SNRNP200 (IntAct) [PMID 32960270]; SNRNP40 (IntAct) [PMID 32960270]; SNRNP48 (IntAct) [PMID 26382858]; SNRNP70 (IntAct/BioGRID) [PMID 29802200, 32960270]; SNRPA (BioGRID) [PMID 35271311]; SNRPA1 (IntAct) [PMID 32960270]; SNRPB (BioGRID) [PMID 35271311]; SNRPB2 (IntAct) [PMID 32960270]; SNRPC (BioGRID) [PMID 33961781, 35271311]; SNRPD2 (IntAct) [PMID 32960270]; SNW1 (IntAct) [PMID 32960270]; SON (IntAct) [PMID 32960270]; SPTBN1 (IntAct) [PMID 32960270]; SRP19 (IntAct/BioGRID) [PMID 26496610]; SRPK2 (IntAct/BioGRID) [PMID 23602568]; SRRM2 (IntAct) [PMID 32960270]; SRRT (IntAct/BioGRID) [PMID 26382858, 32960270, 34079125]; SRSF1 (IntAct) [PMID 32960270]; SRSF10 (IntAct) [PMID 32960270]; SRSF11 (BioGRID) [PMID 33961781]; SRSF3 (IntAct/BioGRID) [PMID 32960270, 33961781]; SRSF4 (BioGRID) [PMID 33961781]; SRSF5 (IntAct) [PMID 32960270].
NCBP3 interacts with SRSF6 (IntAct/BioGRID) [PMID 32960270, 33961781]; SRSF7 (IntAct/BioGRID) [PMID 32960270, 33961781]; SRSF9 (IntAct) [PMID 32960270]; STK26 (IntAct) [PMID 26382858]; SUGP2 (IntAct) [PMID 32960270]; SUN2 (IntAct) [PMID 26382858]; SUPT5H (IntAct/BioGRID) [PMID 26496610]; SUZ12 (BioGRID) [PMID 24457600]; SYNCRIP (IntAct) [PMID 32960270]; THOC1 (IntAct/BioGRID) [PMID 26382858, 26496610, 32960270]; THOC2 (IntAct/BioGRID) [PMID 26382858, 26496610, 32960270, 34079125]; THOC3 (IntAct) [PMID 26382858, 32960270]; THOC5 (IntAct/BioGRID) [PMID 26382858, 26496610, 32960270]; THOC6 (IntAct/BioGRID) [PMID 26382858, 26496610, 32960270]; THOC7 (IntAct/BioGRID) [PMID 26382858, 26496610, 32960270]; THRAP3 (IntAct) [PMID 32960270]; TMEM184B (IntAct/BioGRID) [PMID 28514442]; TRA2A (IntAct/BioGRID) [PMID 26186194, 28514442, 32960270]; TRA2B (IntAct) [PMID 32960270]; TRIM25 (BioGRID) [PMID 29117863]; TTC5 (IntAct) [PMID 26382858]; TUBA1C (BioGRID) [PMID 34079125]; TUBB4B (IntAct) [PMID 32960270]; TUFM (IntAct) [PMID 32960270]; U2AF1 (IntAct) [PMID 32960270].
NCBP3 interacts with U2AF2 (IntAct) [PMID 32960270]; U2SURP (IntAct) [PMID 32960270]; UBE2L3 (IntAct) [PMID 26382858]; UPF1 (IntAct) [PMID 32960270]; UTP14A (IntAct) [PMID 32960270]; UTP4 (BioGRID) [PMID 34079125]; VDAC2 (IntAct) [PMID 32960270]; VEGFA (IntAct) [PMID 26382858]; VIM (IntAct) [PMID 32960270]; VPS29 (BioGRID) [PMID 35271311]; WDR74 (IntAct/BioGRID) [PMID 26496610]; WSB2 (IntAct/BioGRID) [PMID 28514442, 33961781]; WTAP (IntAct) [PMID 32960270]; XAB2 (IntAct) [PMID 32960270]; YBX1 (IntAct) [PMID 32960270]; YBX2 (BioGRID) [PMID 33961781]; YBX3 (IntAct) [PMID 32960270]; YEATS4 (IntAct) [PMID 26382858]; YWHAZ (IntAct) [PMID 26382858]; ZC3H11A (IntAct/BioGRID) [PMID 26496610, 32960270, 33961781, 34079125]; ZC3H13 (BioGRID) [PMID 34079125]; ZC3H14 (IntAct/BioGRID) [PMID 26382858, 32960270, 34079125]; ZFR (IntAct) [PMID 32960270]; ZNF326 (IntAct) [PMID 32960270]; ZNF330 (BioGRID) [PMID 34079125].
NCBP3 interacts with ZRANB1 (BioGRID) [PMID 35944360].
NCBP3 is in a complex with ALYREF (IntAct) [PMID 14681455, 33191911]; CHTOP (IntAct) [PMID 14681455, 33191911]; DDX39A (IntAct) [PMID 14681455, 33191911]; DDX39B (IntAct) [PMID 14681455, 33191911]; ERH (IntAct) [PMID 14681455, 33191911]; FYTTD1 (IntAct) [PMID 14681455, 33191911]; LUZP4 (IntAct) [PMID 14681455, 33191911]; NCBP1 (IntAct) [PMID 14681455, 24354960, 29703953]; POLDIP3 (IntAct) [PMID 14681455, 33191911]; SARNP (IntAct) [PMID 14681455, 33191911]; THOC1 (IntAct) [PMID 14681455, 33191911]; THOC2 (IntAct) [PMID 14681455, 33191911]; THOC3 (IntAct) [PMID 14681455, 33191911]; THOC5 (IntAct) [PMID 14681455, 33191911]; THOC6 (IntAct) [PMID 14681455, 33191911]; THOC7 (IntAct) [PMID 14681455, 33191911]; ZC3H11A (IntAct) [PMID 14681455, 33191911].